Compound: O,P'-DDT
Species: Homo sapiens
Database: DSigDB
Evidence: ChEMBL activity

Targets (1):
- ALDH1A1 (aldehyde dehydrogenase 1 family member A1): Potency 22387.2 nM
